Organism: Homo sapiens
Source: GenCC gene-disease validity submissions

Genes (2):
- PRDM5 (PR/SET domain 5): limited (autosomal dominant, Ambry Genetics)
- ZNF469 (zinc finger protein 469): limited (autosomal dominant, Ambry Genetics)

Disease: aortic disorder
Identifier: MONDO:0005561
